Organism: Mus musculus
Source: MSigDB 2026.2.Mm, GO biological process

Members (5):
Arap3, Arhgap24, Arhgap44, Stmn3, Nf1

Gene set: GOBP_NEGATIVE_REGULATION_OF_RAC_PROTEIN_SIGNAL_TRANSDUCTION
negative regulation of Rac protein signal transduction
Exact source: GO:0035021
